Organism: Homo sapiens
Source: miEAA, NPInter mature

microRNAs (6):
- hsa-miR-149-3p
- hsa-miR-18b-5p
- hsa-miR-4735-5p
- hsa-miR-6504-3p
- hsa-miR-18a-3p
- hsa-miR-3064-3p

microRNA set: NONHSAG020963
